Organism: Mus musculus
Source: MSigDB 2026.2.Mm, GO molecular function

Members (6):
Slc10a1 Slc10a2 Slc10a3 Slc10a4 Slc10a5 Slc10a6

Set: GOMF_BILE_ACID_SODIUM_SYMPORTER_ACTIVITY
bile acid:sodium symporter activity
Exact source: GO:0008508
